Organism: Homo sapiens
Source: Probes & Drugs

Targets (16):
- GABRA3 (gamma-aminobutyric acid type A receptor subunit alpha3): biochemical pActivity 6.13
- GABRA4 (gamma-aminobutyric acid type A receptor subunit alpha4): biochemical pActivity 6.13
- GABRA6 (gamma-aminobutyric acid type A receptor subunit alpha6): biochemical pActivity 6.13
- GABRD (gamma-aminobutyric acid type A receptor subunit delta): biochemical pActivity 6.13
- GABRB3 (gamma-aminobutyric acid type A receptor subunit beta3): biochemical pActivity 6.13
- GABRQ (gamma-aminobutyric acid type A receptor subunit theta): biochemical pActivity 6.13
- GABRB1 (gamma-aminobutyric acid type A receptor subunit beta1): biochemical pActivity 6.13
- GABRG3 (gamma-aminobutyric acid type A receptor subunit gamma3): biochemical pActivity 6.13
- GABRA5 (gamma-aminobutyric acid type A receptor subunit alpha5): biochemical pActivity 6.13
- GABRA2 (gamma-aminobutyric acid type A receptor subunit alpha2): biochemical pActivity 6.13
- GABRP (gamma-aminobutyric acid type A receptor subunit pi): biochemical pActivity 6.13
- GABRB2 (gamma-aminobutyric acid type A receptor subunit beta2): biochemical pActivity 6.13
- GABRE (gamma-aminobutyric acid type A receptor subunit epsilon): biochemical pActivity 6.13
- GABRG2 (gamma-aminobutyric acid type A receptor subunit gamma2): biochemical pActivity 6.13
- GABRA1 (gamma-aminobutyric acid type A receptor subunit alpha1): biochemical pActivity 6.13
- GABRG1 (gamma-aminobutyric acid type A receptor subunit gamma1): biochemical pActivity 6.13

Compound: PD182466
